Phenotype: nutrient uptake: decreased rate (threonine)
Species: Saccharomyces cerevisiae S288C
Database: Saccharomyces Genome Database phenotype annotations
Parent terms: is a nutrient uptake: decreased rate

Genes whose perturbation gives this phenotype (2):
- GAP1 (amino acid permease GAP1): null, classical genetics, rate of update decreased by 20-fold PMID:9409822
- SEC13 (GTPase-activating protein SEC13): conditional, classical genetics, permissive temperature (24°C), rate of update decreased by 50-fold PMID:9409822
